# LHX2 (LIM homeobox 2)

Organism: Homo sapiens
Source: DoRothEA
Confidence scale: A (highest, curated) to E (lowest, predicted from motifs or co-expression)

Confidence C, positive mode of regulation (10):
- MID1 (midline 1)
- ADGRL3 (adhesion G protein-coupled receptor L3)
- CDK14 (cyclin dependent kinase 14)
- ZBTB20 (zinc finger and BTB domain containing 20)
- FMN2 (formin 2)
- SOX6 (SRY-box transcription factor 6)
- ZNF608 (zinc finger protein 608)
- GLIS3 (GLIS family zinc finger 3)
- CCND1 (cyclin D1)
- MITF (melanocyte inducing transcription factor)
